epidermis morphogenesis
Bos taurus, Gene Ontology annotations

The process in which the anatomical structures of the epidermis are generated and organized. The epidermis is the outer epithelial layer of an animal, it may be a single layer that produces an extracellular material (e.g. the cuticle of arthropods) or a complex stratified squamous epithelium, as in the case of many vertebrate species.

Identifier: GO:0048730
Parent terms: is a morphogenesis of an epithelium; part of epidermis development
Child terms with annotated genes: hair follicle morphogenesis (8)
Aspect: biological process
Evidence codes: IEA electronic annotation

Genes annotated directly (1):
- WNT10A (Wnt family member 10A): involved in, IEA

Further genes annotated to more specific terms (7):
DSC1, KRT17, KRT25, KRT27, KRT28, KRT71, RHBDF2
